# autosomal recessive thrombophilia due to protein S deficiency

Organism: Homo sapiens
Source: Alliance of Genome Resources disease annotations
Evidence codes: IAGP association of genotype and phenotype

A protein S deficiency characterized by thrombosis and secondary hemorrhage usually beginning in early infancy that has material basis in homozygous or compound heterozygous mutation in the PROS1 gene on chromosome 3q11.1.

Associated genes (1):
- PROS1 (protein S): implicated, IAGP

Identifier: DOID:0111905
Synonyms: autosomal recessive thrombophilia due to congenital protein S deficiency; Hereditary Thrombophilia, due to Protein S Deficiency, Autosomal Recessive; severe hereditary thrombophilia due to congenital protein S deficiency; THPH6
Parent terms: is a autosomal recessive disease; is a protein S deficiency
